microRNA set: regulation of protein depolymerization
Species: Mus musculus
Database: miEAA, miRPathDB GO Biological process mature

microRNAs (4):
- mmu-miR-466b-5p
- mmu-miR-1306-5p
- mmu-miR-466c-5p
- mmu-miR-466o-5p
